Tmem179
Mus musculus, miEAA, miRTarBase mature

microRNAs (9):
- mmu-miR-128-3p
- mmu-miR-1936
- mmu-miR-19b-3p
- mmu-miR-224-5p
- mmu-miR-27a-3p
- mmu-miR-27b-3p
- mmu-miR-326-3p
- mmu-miR-330-5p
- mmu-miR-710
